# Guggulsterones E

Organism: Homo sapiens
Source: DSigDB
Evidence: ChEMBL activity

Targets (1):
- CYP3A4 (cytochrome P450 family 3 subfamily A member 4): Potency 1000.0 nM
